# ZNF282 (zinc finger protein 282)

Organism: Homo sapiens
Source: ChEA3 tissue library, heart
Content: genes co-expressed with the factor in samples of this tissue

Co-expressed genes (300):
EXD3, RRP1, RAC3, CXorf38, WDR54, WDR83, EPOR, PRSS27, GNL3LP1, STEEP1, CEP126, SPACA6, MTND5P29, TUBAP2, ABCB10, ZNF567, UTP23, MNDA, TGS1, RHBDD1, MTND5P11, ADNP2, C17orf75, RAB11FIP4, TUBG1,
ZNF417, COL9A1, IFT81, NAMPTP1, MEMO1, NRF1, LRRC37A3, UBXN11, PLEKHG3, FZR1, HACD2, PSMC2, ZNF891, EIF4G3, PLEKHM3, FERMT3, PTPN11, PCLAF, SELENBP1, KCNJ5, PPM1G, SAFB, ZNF160, PSMD11, ASPA,
ELAVL1, NBPF9, WDR7, RNF14, TMT1A, GADD45A, PLEK, IRS2, SNAP23, HBG1, KIFAP3, KIF2A, DAPK1, SRSF8, PCSK6, PCNP, SH3BP5, RBM39, DSE, KARS1, JAM2, PTPRC, BNIP2, ZKSCAN1, EDF1,
KCTD20, BIRC5, PBRM1, MAP3K7CL, SLC35E1, MYBBP1A, P2RY1, NXN, LETMD1, CKAP2, ISCU, RALGAPB, SMAD4, DMTN, DHFR, CHD1, GSE1, KIFC3, PRKAA1, CRTAP, LRIG2, PSMB1, SLC25A37, DOCK8, CMPK1,
LITAF, NPM1P25, PPBP, ZC3HAV1, UBAP2L, PAQR5, LRBA, JCAD, ACOT11, WLS, ATP6V0E1, FBXL5, RC3H2, MTCO3P12, AFG3L2, DNMT1, TLN1, GFI1B, L2HGDH, PPP1R9B, TGFB1, NPEPPS, LASP1, MYLK, ZEB2,
CTNNAL1, RPL19, B4GALT1, USP47, PIK3C2A, MGA, NHERF1, ILF3, TXLNA, RPL24, RBM5, RNF213, AAK1, IGF2R, PAPOLA, ZC3H11A, KLLN, ANXA11, AFG2A, ABL2, H2BC18, SEPTIN2, CLU, GLRX5, C3orf62,
BLTP3A, FRK, MTPN, TRAF7, TMSB4X, CCAR1, SLC25A22, PGLS, SCAF1, ZNF777, SCRIB, PTEN, CCDC120, NDOR1, SNAPC4, HDAC10, XAB2, ALDH16A1, KATNB1, LLGL1, MAP1S, PES1, FKBP8, LRRC45, KLF16,
MLST8, RHBDD3, GNB2, ARMC6, PTPN23, DBN1, INTS1, ZDHHC12, VPS37D, TRIM28, ZNF75A, DCAF15, GSTP1, ATAD3A, CIC, SF3A2, ERCC2, DEAF1, TBL3, PPAN, NOC4L, RAVER1, DHX34, RFX1, SNAPC2,
THOC6, ZNF581, RFXANK, AGRN, C8orf58, SLC25A6, ZNF517, GRIN2D, SPATA2L, ARHGAP39, REEP4, MLLT1, TBC1D10B, CEND1, DHX37, PHRF1, ZMYND19, RPUSD1, ANKRD13B, ZSWIM4, ZNF653, FARSA, SEPTIN9, ZNF446, LHPP,
VARS1, AP2A1, FBF1, ADAT3, CORO1B, FGD1, MAPK7, STK32C, EXOSC5, NELFB, ERF, NCLN, FZD9, BBC3, DDX49, DGKQ, STRN4, RAB34, STARD3, CCDC102A, ATP5MF-PTCD1, RASSF7, ATP13A1, SLC75A1, PFKL,
ZNF775, KIF7, MARK4, CTDP1, TTYH3, DDX54, NACC1, NPM3, SIN3B, SPATC1L, TCF3, RPS11, MAPK9, LRFN4, R3HDM4, TRPC4AP, ZNF512B, TRMT2A, PLCD1, TRIP6, BCL2L12, PCNX3, VASP, MEX3D, CHCHD6,
FAAP100, XKR8, PAK4, WDR25, TTLL12, STRA13, LRWD1, BOP1, MMRN1, TFPT, SBF1, POLDIP3, ZNF212, GMDS, SNHG32, TAB1, SLC38A2, ACY1, FBXW9, YDJC, CRIM1, COPE, PODXL2, ANO8, INO80B
